# ribosomal large subunit assembly (GO:0000027)

Organism: Danio rerio
Source: FishEnrichr library GO Biological Process 2018
Set type: genes annotated to a Gene Ontology biological process

Genes (21):
brix1, mdn1, mrpl11, mrpl20, mrto4, nle1, ppan, rpf1, rpf2, rpl10, rpl11, rpl12, rpl23a, rpl24, rpl3, rpl5a, rpl5b, rpl6, rplp0, rsl24d1, wdr18
